Disease: Hyperalgesia, Secondary
Species: Homo sapiens
Database: DisGeNET, all sources
UMLS: C0751212
Class: Sign or Symptom

Score 0.3 or more (84):
TRPA1, ADM, AGER, AGT, AIF1, ALOX12, ALOX5, AVP, BDKRB1, BDKRB2, CACNA2D1, CALCA, CAMK2A, CCKBR, CNR1, CNR2, COMT, CRHR1, CSK, DRD3, EDN1, FOS, GDNF, GFAP, GRIN1,
GRIN2B, HMGB1, HOXD1, HTR2A, IGF1, IL1A, IL1B, IL1RN, IL6, CXCL8, IL10, INSR, ITGA2, KNG1, MC1R, MMP3, MPZ, NGF, NOS1, NOS2, NTF3, TNFRSF11B, OPRM1, P2RX3, PDYN,
PNOC, PRKCE, PRKCG, PRKCZ, MAPK1, MAPK3, MAPK7, MAPK8, MAPK9, PTGER1, PTGS1, PTGS2, PTHLH, RAF1, SCN10A, CCL2, SPARC, SYN2, TAC1, TACR1, THBD, TNF, VIP, TRPV1, CACNA1H,
CARTPT, MFN2, PROKR1, SCN11A, P2RX2, GAL, SLC12A5, TRPV4, PROK2

Score below 0.1, mostly text-mined (4):
PRKCA, PRKCB, ABCB6, PRRT2
